Organism: Homo sapiens
Source: Human Protein Atlas

Genes (111):
- KIAA1549 (KIAA1549)
- RP2 (RP2 activator of ARL3 GTPase)
- ESPN (espin)
- POMGNT1 (protein O-linked mannose N-acetylglucosaminyltransferase 1 (beta 1,2-))
- ARHGEF18 (Rho/Rac guanine nucleotide exchange factor 18)
- SLC4A4 (solute carrier family 4 member 4)
- KIZ (kizuna centrosomal protein)
- RAX2 (retina and anterior neural fold homeobox 2)
- CA4 (carbonic anhydrase 4)
- CFAP418 (cilia and flagella associated protein 418)
- IMPG1 (interphotoreceptor matrix proteoglycan 1)
- CNGA1 (cyclic nucleotide gated channel subunit alpha 1)
- SLC7A14 (solute carrier family 7 member 14)
- CRX (cone-rod homeobox)
- MERTK (MER proto-oncogene, tyrosine kinase)
- CLRN1 (clarin 1)
- PROM1 (prominin 1)
- NRL (neural retina leucine zipper)
- ADGRV1 (adhesion G protein-coupled receptor V1)
- PCDH15 (protocadherin related 15)
- SEMA4A (semaphorin 4A)
- RDH12 (retinol dehydrogenase 12)
- IFT172 (intraflagellar transport 172)
- CIB2 (calcium and integrin binding family member 2)
- SAG (S-antigen visual arrestin)
- ZNF513 (zinc finger protein 513)
- USH1C (USH1 protein network component harmonin)
- PDZD7 (PDZ domain containing 7)
- VWA8 (von Willebrand factor A domain containing 8)
- IFT43 (intraflagellar transport 43)
- AHR (aryl hydrocarbon receptor)
- BEST1 (bestrophin 1)
- HKDC1 (hexokinase domain containing 1)
- ARSG (arylsulfatase G)
- MYO7A (myosin VIIA)
- PNPLA6 (patatin like domain 6, lysophospholipase)
- PCARE (photoreceptor cilium actin regulator)
- AGBL5 (AGBL carboxypeptidase 5)
- PRPF31 (pre-mRNA processing factor 31)
- DHX38 (DEAH-box helicase 38)
- CWC27 (CWC27 spliceosome associated cyclophilin)
- PRPF3 (pre-mRNA processing factor 3)
- HGSNAT (heparan-alpha-glucosaminide N-acetyltransferase)
- USH1G (USH1 protein network component sans)
- DHDDS (dehydrodolichyl diphosphate synthase subunit)
- SPATA7 (spermatogenesis associated 7)
- PHYH (phytanoyl-CoA 2-hydroxylase)
- TRNT1 (tRNA nucleotidyl transferase 1)
- TULP1 (TUB like protein 1)
- TTC8 (tetratricopeptide repeat domain 8)
- PRPF6 (pre-mRNA processing factor 6)
- CRB2 (crumbs cell polarity complex component 2)
- WHRN (whirlin)
- HARS1 (histidyl-tRNA synthetase 1)
- HK1 (hexokinase 1)
- OFD1 (OFD1 centriole and centriolar satellite protein)
- RP1L1 (RP1 like 1)
- BBS2 (Bardet-Biedl syndrome 2)
- IDH3A (isocitrate dehydrogenase (NAD(+)) 3 catalytic subunit alpha)
- PDE6B (phosphodiesterase 6B)
- PRPF8 (pre-mRNA processing factor 8)
- ZNF408 (zinc finger protein 408)
- ABHD12 (abhydrolase domain containing 12, lysophospholipase)
- FAM161A (FAM161 centrosomal protein A)
- PRPS1 (phosphoribosyl pyrophosphate synthetase 1)
- FSCN2 (fascin actin-bundling protein 2, retinal)
- TMEM216 (transmembrane protein 216)
- RPE65 (retinoid isomerohydrolase RPE65)
- RBP3 (retinol binding protein 3)
- PDE6A (phosphodiesterase 6A)
- ROM1 (retinal outer segment membrane protein 1)
- EXOSC2 (exosome component 2)
- REEP6 (receptor accessory protein 6)
- MAK (male germ cell associated kinase)
- CLCC1 (chloride channel CLIC like 1)
- SAMD11 (sterile alpha motif domain containing 11)
- TOPORS (TOP1 binding arginine/serine rich protein, E3 ubiquitin ligase)
- MT-ATP6 (mitochondrially encoded ATP synthase 6)
- ARL6 (ARF like GTPase 6)
- RHO (rhodopsin)
- PDE6G (phosphodiesterase 6G)
- PEX7 (peroxisomal biogenesis factor 7)
- CNGB1 (cyclic nucleotide gated channel subunit beta 1)
- USH2A (usherin)
- PRPH2 (peripherin 2)
- CDH23 (cadherin related 23)
- CC2D2A (coiled-coil and C2 domain containing 2A)
- RPGR
- IMPDH1 (inosine monophosphate dehydrogenase 1)
- PRPF4 (pre-mRNA splicing tri-snRNP complex factor PRPF4)
- EYS (EGF-like photoreceptor maintenance factor)
- NEK2 (NIMA related kinase 2)
- MFRP (membrane frizzled-related protein)
- ABCA4 (ATP binding cassette subfamily A member 4)
- GUCA1B (guanylate cyclase activator 1B)
- IMPG2 (interphotoreceptor matrix proteoglycan 2)
- SCAPER (S-phase cyclin A associated protein in the ER)
- FLVCR1 (FLVCR choline and heme transporter 1)
- KIF3B (kinesin family member 3B)
- IFT140 (intraflagellar transport 140)
- KLHL7 (kelch like family member 7)
- SNRNP200 (small nuclear ribonucleoprotein U5 subunit 200)
- PRCD (photoreceptor disc component)
- NR2E3 (nuclear receptor subfamily 2 group E member 3)
- TMEM67 (transmembrane protein 67)
- CRB1 (crumbs cell polarity complex component 1)
- IDH3B (isocitrate dehydrogenase (NAD(+)) 3 non-catalytic subunit beta)
- RP9 (RP9 pre-mRNA splicing factor)
- RGR (retinal G protein coupled receptor)
- CERKL (CERK like autophagy regulator)
- RP1 (RP1 axonemal microtubule associated)

Gene class: Retinitis pigmentosa
